negative regulation of protein autoubiquitination
Homo sapiens, Gene Ontology annotations

Any process that stops, prevents or reduces the frequency, rate or extent of protein autoubiquitination.

Identifier: GO:1905524
Synonyms: down regulation of protein auto-ubiquitination; down regulation of protein auto-ubiquitinylation; down regulation of protein autoubiquitination; down regulation of protein autoubiquitinylation; down regulation of protein self-ubiquitination; down regulation of protein self-ubiquitinylation
Parent terms: is a negative regulation of protein ubiquitination; is a regulation of protein autoubiquitination
Regulates: negatively regulates protein autoubiquitination
Aspect: biological process
Evidence codes: IDA direct assay; IMP mutant phenotype

Genes annotated directly (2):
- TAF1 (TATA-box binding protein associated factor 1): involved in, IDA (has input MDM2) PMID:17237821
- MARCHF7 (membrane associated ring-CH-type finger 7): involved in, IMP (has input MDM2) PMID:29295817
